glycosylphosphatidylinositol-n-acetylglucosaminyltransferase (gpi-gnt) complex
Homo sapiens, Harmonizome dataset GO Cellular Component Annotations 2015

An enzyme complex that catalyzes the transfer of GlcNAc from UDP-GlcNAc to an acceptor phosphatidylinositol, the first step in the production of GPI anchors for cell surface proteins. The complex contains PIG-A, PIG-C, PIG-H, PIG-Q, PIG-P, and DPM2 in human, and Eri1p, Gpi1p, Gpi2p, Gpi15p, Gpi19p, and Spt14p in budding yeast. (Gene Ontology, GO_0000506)

Link: http://amigo.geneontology.org/amigo/term/GO:0000506
Set type: cellular component

Genes (8):
DPM2 PIGA PIGC PIGH PIGP PIGQ PIGY PYURF
